Organism: Homo sapiens
Source: SMPDB, Enrichment Map gene sets

Genes (20):
- PLAT (plasminogen activator, tissue type)
- F9 (coagulation factor IX)
- F10 (coagulation factor X)
- F11 (coagulation factor XI)
- F7 (coagulation factor VII)
- F13B (coagulation factor XIII B chain)
- F2 (coagulation factor II, thrombin)
- FGA (fibrinogen alpha chain)
- F5 (coagulation factor V)
- PLG (plasminogen)
- FGB (fibrinogen beta chain)
- F8 (coagulation factor VIII)
- VKORC1 (vitamin K epoxide reductase complex subunit 1)
- F13A1 (coagulation factor XIII A chain)
- KLKB1 (kallikrein B1)
- COL1A1 (collagen type I alpha 1 chain)
- FGG (fibrinogen gamma chain)
- GGCX (gamma-glutamyl carboxylase)
- F12 (coagulation factor XII)
- F3 (coagulation factor III, tissue factor)

Pathway: Urokinase Action Pathway
Identifier: SMP0000284
